Organism: Gallus gallus
Source: Gene Ontology annotations
Aspect: biological process
Evidence codes: IEA electronic annotation; ISS sequence or structural similarity

Genes annotated directly (1):
- TCF21 (transcription factor 21): involved in, ISS

Genes annotated directly: involved in, IEA (6):
- A0A8V0XN14
- BMP2 (bone morphogenetic protein 2)
- BMP4 (bone morphogenetic protein 4)
- BMPR2 (bone morphogenetic protein receptor type 2)
- LOC100859272 (WAP four-disulfide core domain protein 2-like)
- STRA6 (stimulated by retinoic acid 6)

GO term: lung vasculature development
The biological process whose specific outcome is the progression of a lung vasculature from an initial condition to its mature state. This process begins with the formation of the lung vasculature and ends with the mature structure. The lung vasculature is composed of the tubule structures that carry blood or lymph in the lungs.
Identifier: GO:0060426
Synonyms: pulmonary vasculature development
Parent terms: is a vasculature development; part of lung development
